poly(G) binding
Bos taurus, Gene Ontology annotations

Binding to a sequence of guanine residues in an RNA molecule.

Identifier: GO:0034046
Synonyms: poly(G) binding, within an RNA molecule; poly(rG) binding
Parent terms: is a poly-purine tract binding
Aspect: molecular function
Evidence codes: IBA biological aspect of ancestor; IEA electronic annotation

Genes annotated directly (4):
- MCRS1 (microspherule protein 1): enables, IEA
- PNPT1 (polyribonucleotide nucleotidyltransferase 1): enables, IEA
- ATXN1 (ataxin 1): enables, IEA
- DAZAP1 (DAZ associated protein 1): enables, IBA; IEA
